Transcription factor: DACH2 (dachshund family transcription factor 2)
Species: Homo sapiens
Database: ChEA3 tissue library, all tissues
Content: genes co-expressed with the factor in samples of this tissue

Co-expressed genes (300):
RTN1, PRR27, BEX2, BEX1, PMCH, NAP1L3, STMN4, CELF4, PDE1A, INA, NALCN, CTD-2126E3.5, TAGLN3, MAP2, CACNB4, TUBB2A, LSAMP, TUBA1A, STMN2, KIF3A, SRGAP3, PCDHB4, TSPAN7, DGKB, RP11-561N12.1,
SOX6, MLLT11, BEX4, KIFAP3, SYT11, GRIA4, ST8SIA2, CLASP2, RP11-403B2.10, RP11-451F14.1, GAP43, NMNAT2, PAK3, FZD3, GABARAPL2, FUT9, FNBP1L, ACTL6B, MAGED4B, AMPH, SLC16A6P1, FXYD6, USP11, DPYSL5, CRMP1,
RUNX1T1, MAPK10, XKR4, BEX3, SRP14, RP11-293A21.2, ATAT1, NALF1, NRXN1, RAB3C, PGM2L1, SLC4A8, GNG3, SVBP, GPR149, MAP1B, SYT1, RUFY3, TUBB2B, SCG3, TCEAL7, JPH4, TERF2IP, DYNLT1, ADGRB3,
BEX5, ENTPD3, POU2F2, GRIK2, ATCAY, CASP16P, ZNF385D, COX16, KLHL42, TTC3, ASIC2, GET1, WDR17, PPP2R2B, BLCAP, NHLH2, SLC4A10, RP11-490D19.8, GSTA4, TSPYL4, MAGI2, ZFHX4, MAP6, DPF1, FEZ1,
RAI2, SMIM18, GNG2, WSB1, TMSB15A, C18orf32, WIPF3, REEP1, MAST1, RSPO2, CACNG3, BNIP3P28, KCNC2, FAXC, SRRM4, GDAP1L1, ELAVL2, SORBS2, ELAVL4, METTL22, RP11-680E19.1, DISP2, NREP, THAP5, EPHB1,
PNMA2, SVOP, CSRNP3, RBFOX2, ZNF462, MORN4, MCF2L2, DGKE, RIMS2, RP11-537I16.2, ZNF177, HECW1, SCN3A, PKIA, DNAJC18, COX7A2, CTSLP2, NCAM1, TUBB3, GMNC, TMEM130, C14orf132, CCDC157, GRM7, AADAT,
AC068491.3, FRRS1L, ZNF382, ZBTB8B, DLG2, UBE2E3, SYT4, CADPS, ACTR10, CACNA2D1, ASXL3, CADM1, PAK5, COA8, UCHL1, RAB3B, COG7, FGF9, SLIT1, CREG2, ENO2, AMN1, SCN3B, CD200, PCDHGB6,
CCDC90B, SLC35E1P1, TUSC3, RP11-359E7.3, RP11-15G8.1, DPP6, MGAT4C, PDZRN4, WDR54, TMEM266, BSCL2, MYT1L, PAAF1, USHBP1, GUSBP2, LRRN3, VAT1L, CFAP36, CLCA3P, CELF3, ZNF253, TCEAL5, NAPB, CXXC4, SCOC,
UBE2V2, CDK20, RIMBP2, HUNK, SEMA4F, TMEM178B, CCNB3P1, CNTNAP2, TRIM67, FBXL2, OPRD1, RNFT2, BMERB1, NOVA1, RP5-1198O20.5, TM2D3, CAMTA1, SLC6A1, HERC2P5, NSG1, GPM6A, HSDL1, SST, DRAXIN, BTBD8,
PHACTR3, ZNF713, GRM6, JPT1, SAMD5, RP3-403A15.5, CALM2, ARMCX3, ATXN7L3B, PGBD5, DACH1, NGRN, AGBL4, JAKMIP2, TUB, ZNF559-ZNF177, TRO, KLC1, GALR1, SGSM1, ANKRD46, NSG2, PPM1E, PCDHA10, LRRC49,
ZNF738, KCNG4, HERC2P8, NDN, MTND4P30, SKP1, WASF1, CTNNA2, NKAIN1, STOX2, CACNA1B, IMPG1, ZDHHC15, TVP23A, NOL4L, ANKS4B, LY6H, RIC3, RP11-9J18.1, LRTM1, MED15P9, KMT2E, CDH18, EPHA3, BTF3L4,
PPFIA2, WDR93, CDH8, ANKS1B, SERGEF, INTS7, CXADR, ZNF821, ATL1, SLC9A4, GNAO1, CEP170, AC008565.1, ZC2HC1A, PCDHB2, PNMA8A, FSD1, CATSPERG, ST18, MAPT, NNAT, CLVS2, PSMD10P2, TRIM2, GALNT16
